Compound: FIBOFLAPON
Species: Homo sapiens
Database: Probes & Drugs

Targets (4):
- ALOX5AP (arachidonate 5-lipoxygenase activating protein): inhibitor; biochemical pActivity 7.83; cellular pActivity 8.7; drug target
- ALOX5 (arachidonate 5-lipoxygenase): biochemical pActivity 4.7
- PTGS1 (prostaglandin-endoperoxide synthase 1): biochemical pActivity 4.24
- LTC4S (leukotriene C4 synthase): biochemical pActivity 4.44
